Set: lipopolysaccharide-mediated signaling pathway
Species: Homo sapiens
Database: Harmonizome dataset GO Biological Process Annotations 2025
Description: A series of molecular signals initiated by the binding of a lipopolysaccharide (LPS) to a receptor on the surface of a target cell, and ending with regulation of a downstream cellular process, e.g. transcription. Lipopolysaccharides are major components of the outer membrane of Gram-negative bacteria, making them prime targets for recognition by the immune system. (Gene Ontology, GO_0031663)
Link: http://amigo.geneontology.org/amigo/term/GO:0031663
Set type: biological process
Association: gene-biological process associations from curated gene annotations
Measurement: association by literature curation

Genes (17):
- IRAK1 (interleukin 1 receptor associated kinase 1)
- CD6 (CD6 molecule)
- TLR4 (toll like receptor 4)
- LBP (lipopolysaccharide binding protein)
- MTDH (metadherin)
- HCK (HCK proto-oncogene, Src family tyrosine kinase)
- PLCG2 (phospholipase C gamma 2)
- PTPN22 (protein tyrosine phosphatase non-receptor type 22)
- LYN (LYN proto-oncogene, Src family tyrosine kinase)
- JAK2 (Janus kinase 2)
- PRKCE (protein kinase C epsilon)
- IRAK3 (interleukin 1 receptor associated kinase 3)
- IRAK2 (interleukin 1 receptor associated kinase 2)
- BPI (bactericidal permeability increasing protein)
- TRAF6 (TNF receptor associated factor 6)
- IRAK4 (interleukin 1 receptor associated kinase 4)
- BCL10 (BCL10 immune signaling adaptor)
